ZNF496 (zinc finger protein 496)
Homo sapiens, ChEA3 tissue library, osteoblast

Content: genes co-expressed with the factor in samples of this tissue

Co-expressed genes (300):
EEF2, RBM15B, IRF2BP1, VPS51, DVL2, TIGD5, GABPB1, THAP11, FBXL14, LRRC47, BCL2L11, EHMT1, ZNF282, LRIG3, WDR33, PARD3, ALKBH4, MOCS3, PKN1, MTA1, ARHGAP10, SBF1, ZNF79, ANXA2R, C14orf93,
RBM14-RBM4, CNN2, STK11, CTBP1, MEX3D, BANP, TENT5B, ZSCAN12, RP11-1415C14.4, KDM1A, BRF1, DNM1, SH3BP2, ARHGEF18, ZNF74, RP11-368J22.2, SCAP, FRAT1, NUTM2B, ROR2, PLEKHG3, PHKG1, IER5L, TRIM27, VHL,
RGPD5, LENG9, TRIM11, LLGL1, CCDC102A, DENND2B, SMARCD2, AC009133.22, AMBRA1, KLHL22, FAM171A2, WDR24, C19orf67, CYP2T1P, ZCCHC3, EEF2K, SLC35E2A, TFAP4, IP6K3, TRAPPC12, EPHB4, CASKIN2, ZNF346, SLC43A1, GUSBP4,
PATZ1, BCR, MID1IP1, KRABD2, COL9A2, USP22, BTBD2, NRP2, BRAT1, SOX5, MAZ, ZNF446, RCC2, C8orf82, STAT3, SBNO2, PDZD2, ARMC5, PIAS4, USP19, FZD2, HNRNPF, RBM23, CDKN1C, EIF4B,
DNMT3A, GUCD1, EIF2S3, SPIDR, FBXO17, IRF2, ALG12, MCTP2, COG8, RPL4, H2BC6, CTD-2262B20.1, ACSL5, IER5, ZNF792, PGS1, HPS6, DHTKD1, CSNK1G2, TKFC, CHST2, DHX8, TEAD2, QRICH1, CDKAL1,
KLF15, ZNF33B, SLC7A5P2, LGR6, TTC36, RHOBTB3, CAND2, PAPLN, TNIP2, CIMAP1A, RELL1, TBC1D16, KIF26B, NR2F6, TMCO6, MED12, TRAF7, CTDP1, CNOT11, VWA5B2, RP11-449H3.3, EMILIN3, RNF213, ITM2C, NELFA,
TSPAN9, TESK2, PTK7, E4F1, NINL, TFEB, NUP98, TYSND1, AKT2, ANKRD28, KDM3B, BIN1, ARAP3, ZSWIM4, PER1, CTC1, H2AC6, JUND, RAB5CP1, RP11-211G3.2, ZNF687, HMGN2P15, CD37, PNMT, OBSL1,
CTU1, TCF20, HS6ST1P1, ZNRF2P1, FBXO46, SOCS3, SDK1, TXLNA, PRMT7, TPST2P1, PIM1, CACFD1, RP11-697N18.3, KIZ, NOA1, TIGD2, FANCC, AXIN1, STARD9, TGS1, H2AC7, SOX12, ZC3H10, IGF2BP2, TRIM28,
CDC42EP5, HIF3A, RP11-102M11.1, ZNF358, RP11-44D5.1, PLCD3, SCRIB, USP43, CTD-3092A11.1, TAB1, H4C8, OBSCN, UBE2Q2P16, ZNF500, MAPK14, CRKL, RBM15, STAT5A, TEX14, HR, BMF, ZNF740, HIP1R, TRIP10, LETM1,
PTGFR, HEXD, MTMR4, H2AC15, TKT, GPR63, RP11-680G24.4, TOP3B, RASL10B, RP11-687F6.4, AC140076.1, ZNRF2, ZNF48, ZNF747, SLC2A3P2, GPR162, TRIM35, ZNF775, GLTPD2, EBF4, GBGT1, ADH5, TNFRSF6B, RP11-74D7.1, SETDB1,
FKBP5, RAF1P1, PMS2P7, PCDHGC4, RP11-100G15.12, CTSC, RP11-119H12.1, ZNF689, ASB13, RNF31, EVC2, PCDHGB6, ZNF516, URB1, TUBGCP2, AMFR, LRRC24, PDXK, PDCD7, RETREG3, SEPTIN4, KEAP1, GTPBP1, NPW, FMO2,
RP11-154D3.1, SPON2, YPEL4, RP11-290H9.2, DEF6, STK17B, PIM3, RNASEK-C17orf49, SLC5A2, MKNK2, ITGB4, SHMT2, DACT3, APH1A, CYFIP1, DTX2P1, PNMA8B, EML2, ZNF579, CLUHP3, RNF123, ACP4, ZSWIM1, ZNF467, TLE4
